# ESRRB (estrogen related receptor beta)

Organism: Homo sapiens
Source: ChEA3, ARCHS4 co-expression library
Content: the 300 genes whose expression follows the factor's most closely across public RNA-seq samples

Co-expressed genes (300):
ANO2, OR6N2, OR5D16, PDE6G, GNAT1, RHO, OPN1LW, IMPG1, SAG, KCNV2, NRL, COMMD4, PDE6A, ABCB10P4, SSX1, ARR3, PRPH2, ROM1, AIPL1, CTCFL, GUCA1A, SPATA4, RCVRN, GRK1, ABCA4,
PRAME, GNGT1, CNGB1, ABCD1P5, KRTAP12-3, ELOCP32, FGF6, PTGR3, CBX3P9, BTBD7P1, SLC2A4, SPATA17, PRKACG, PVALEF, CPED1, GUCA1B, KRTAP10-7, RHOXF2, NOG, PLD5, LRTM1, FTH1P23, NUP214, SHOX, CCNI2,
SLC60A2P1, FTH1P10, WASF2, TULP1, CPEB1, RDH12, MAGEB1, RBM22P2, CRX, OPN1MW2, RPL5P3, RRM2P2, OR51B5, GAGE1, RPL6P27, RDH8, ZNG1C, MIXL1, OR10J3, FAM178B, LYPD4, PCDHB1, OR51B4, LRIT1, ALDH1A2,
ZNF688, RTBDN, DPPA2, RP1L1, NEUROD2, EEF1A1P31, SAMD7, MYADML, LPIN3, MARCKSL1P2, KRTAP12-2, PTCHD3, PTENP1, DHH, ATP5MC1P3, RPL38, SLC24A1, EI24, SAGE1, RBP3, ADAMTS14, VWDE, UBBP4, HNRNPA1P40, HIC2,
NTNG1, FAM124A, FADS3, DMWD, RPSAP48, CNGA1, STPG1, PDE11A, CEP43, HBE1, RNF122, NAP1L4P3, DAAM1, RPL5P6, SLC25A45, CBX3P4, DNAJC15, RPS6KA6, FGF8, EEF1GP5, COX5AP2, RPL23AP47, MMAB, HMGA1P3, GTSF1,
RAX2, KHDC1L, ARID3A, MACC1, LRIT2, DMBX1, PMS2, MOS, RHOXF2B, NPVF, EEF1GP8, KLHL34, ZNF805, KAT7, FGF21, SEZ6, RPL6P29, NMU, KRT18P3, PDE6B, SLC35A2, DNMT3L, IL22RA2, KCNH2, SSX3,
LMOD3, NEK8, RNF215, BAP1, ABCC12, MTCYBP18, PI4KAP2, ZC3H8, WNT1, HMGA1P8, ZNF595, SSX2, LIPH, KSR2, MAK, TMEM68, HCN1, RAD52, PEX12P1, CACNA1F, RGS9BP, AKR1B1P2, ARHGEF26, RHAG, ALPG,
GJD2, FOXL2, KLHL30, PLA2G4C, ANKRD33, RIC8B, MAGEC2, NAA11, AFMID, USP8, WIPF3, STRIP2, HEPACAM, MED19, RP1, PDCL3, MYO15A, IGHVII-44-2, COX7B, PDE6H, USH2A, MSH4, HOXB9, HMGN1P14, GMFB,
APOOL, PDZD7, MOGAT3, MYH9, ZNF333, HTATSF1P1, VENTXP3, FAR2P4, PAGE5, RHD, MAGEC1, NAALADL2, PRKAG3, CT55, DIS3L, RPL7P6, DSCR8, MYO3B, MTND4LP5, RPS20P2, ZNF26, GAGE2E, GUCA1C, TFAP4, MAGEA11,
WNT3A, ZNHIT1, DRD4, USP9YP16, NPIPA2, RPL6P30, USP9YP23, GAGE2A, CLUL1, SOCS2, ATF4P4, MARVELD2, UBAC1, GDPGP1, CCT5P2, MTND4P35, CNR2, TPTEP1, CASP12, PRAMEF18, GATA1, CHPF2, OSBPL6, XKR3, RPL7AP66,
TSSC2, RPL7P23, SLITRK4, CPLX4, MIX23, CDC45, MEIOB, CYB5R5, TNXA, SIGLEC26P, HDAC1P1, FOXR1, EYA1, GAGE12F, GAGE12G, RPL7P33, PPARA, RPL6P25, VDAC1P1, FOXD2, PA2G4P2, PCDHGA9, BIN1, NPIPA3, MTND1P9,
MAGEB3, MINAR2, VDAC1P11, WDR1, CSAG1, SERPINA9, RPL3P7, SPG7, RPS3AP47, SEC61A1, TLCD3B, MTND4LP30, RPL7P47, RPL7P8, ABCB10P3, TRIM60, PLCD4, RILPL1, OPN1MW, RGR, ACTN1, HS3ST1, KRTAP26-1, NOTCH2, FAM9B
